# ubiquitin-dependent protein catabolic process via the C-end degron rule pathway (GO:0140627)

Organism: Homo sapiens
Source: miEAA, GO Annotations indirect mature

microRNAs (568):
hsa-miR-526b-5p, hsa-miR-3133, hsa-miR-4326, hsa-miR-7152-3p, hsa-miR-5190, hsa-miR-15b-5p, hsa-miR-559, hsa-miR-558, hsa-miR-4447, hsa-miR-6855-3p, hsa-miR-1250-3p, hsa-miR-373-3p, hsa-miR-19b-3p, hsa-miR-6796-5p, hsa-miR-6873-5p, hsa-miR-4487, hsa-miR-3179, hsa-miR-4700-3p, hsa-miR-30d-5p, hsa-miR-224-5p, hsa-miR-149-3p, hsa-miR-6742-5p, hsa-miR-3126-3p, hsa-miR-548ar-5p, hsa-miR-4695-3p,
hsa-miR-7150, hsa-miR-4514, hsa-miR-3655, hsa-miR-4496, hsa-miR-455-3p, hsa-miR-632, hsa-miR-654-5p, hsa-miR-520d-3p, hsa-miR-6777-3p, hsa-miR-520c-3p, hsa-miR-585-5p, hsa-miR-6731-5p, hsa-miR-6742-3p, hsa-miR-1237-5p, hsa-miR-302b-3p, hsa-miR-548t-3p, hsa-miR-4422, hsa-miR-3976, hsa-miR-299-3p, hsa-miR-6507-3p, hsa-miR-5003-3p, hsa-miR-372-3p, hsa-miR-4668-5p, hsa-miR-9500, hsa-miR-6783-5p,
hsa-miR-6867-5p, hsa-miR-380-5p, hsa-miR-6894-5p, hsa-miR-5087, hsa-miR-514a-3p, hsa-miR-548bb-5p, hsa-miR-649, hsa-miR-578, hsa-miR-3973, hsa-miR-211-5p, hsa-miR-3191-3p, hsa-miR-5008-5p, hsa-miR-6757-5p, hsa-miR-4646-5p, hsa-miR-7159-3p, hsa-miR-6720-5p, hsa-miR-6501-3p, hsa-miR-922, hsa-miR-548j-5p, hsa-miR-346, hsa-miR-548x-3p, hsa-miR-6787-3p, hsa-miR-129-5p, hsa-miR-221-5p, hsa-miR-1197,
hsa-miR-4488, hsa-miR-6511a-5p, hsa-miR-122b-5p, hsa-miR-4323, hsa-miR-3689d, hsa-miR-4670-3p, hsa-miR-5197-3p, hsa-miR-6857-3p, hsa-miR-6861-5p, hsa-miR-7151-3p, hsa-miR-1285-5p, hsa-miR-3612, hsa-miR-4472, hsa-miR-106a-5p, hsa-miR-4456, hsa-miR-6865-3p, hsa-miR-6871-5p, hsa-miR-6792-5p, hsa-miR-6831-5p, hsa-miR-6868-5p, hsa-miR-1273h-5p, hsa-miR-6778-5p, hsa-miR-3925-5p, hsa-miR-4293, hsa-miR-340-5p,
hsa-miR-4659b-3p, hsa-miR-4659a-3p, hsa-miR-335-3p, hsa-miR-204-3p, hsa-miR-1305, hsa-miR-548am-3p, hsa-miR-93-5p, hsa-miR-3117-3p, hsa-miR-373-5p, hsa-miR-302a-5p, hsa-miR-3682-3p, hsa-miR-4473, hsa-miR-504-5p, hsa-miR-3165, hsa-miR-651-5p, hsa-miR-4271, hsa-miR-4725-5p, hsa-miR-4662a-5p, hsa-miR-7-5p, hsa-miR-4680-3p, hsa-miR-5579-5p, hsa-miR-4755-5p, hsa-miR-7110-3p, hsa-miR-548aq-5p, hsa-miR-2392,
hsa-miR-6871-3p, hsa-miR-6800-3p, hsa-miR-541-3p, hsa-miR-657, hsa-miR-1265, hsa-miR-133a-5p, hsa-miR-520f-3p, hsa-miR-5699-3p, hsa-miR-548j-3p, hsa-miR-4728-5p, hsa-miR-3151-5p, hsa-miR-548au-5p, hsa-miR-6740-5p, hsa-miR-3613-3p, hsa-miR-6728-3p, hsa-miR-4740-5p, hsa-miR-513c-5p, hsa-miR-548as-3p, hsa-miR-6516-5p, hsa-miR-605-3p, hsa-miR-6858-5p, hsa-miR-6778-3p, hsa-miR-6132, hsa-miR-4766-3p, hsa-miR-92a-2-5p,
hsa-miR-338-5p, hsa-miR-103a-3p, hsa-miR-519b-3p, hsa-miR-365b-5p, hsa-miR-4477a, hsa-miR-4738-3p, hsa-miR-26b-5p, hsa-miR-296-5p, hsa-miR-548ac, hsa-miR-27b-3p, hsa-miR-511-5p, hsa-miR-20b-3p, hsa-miR-3662, hsa-miR-30b-5p, hsa-miR-29b-3p, hsa-miR-31-5p, hsa-miR-1207-5p, hsa-miR-1229-5p, hsa-miR-3689b-3p, hsa-miR-4494, hsa-miR-4519, hsa-miR-4325, hsa-miR-548d-5p, hsa-miR-548g-3p, hsa-miR-181a-2-3p,
hsa-miR-452-3p, hsa-miR-6832-5p, hsa-miR-563, hsa-miR-6773-5p, hsa-miR-5197-5p, hsa-miR-3606-3p, hsa-miR-4764-5p, hsa-miR-10a-5p, hsa-miR-4310, hsa-miR-3175, hsa-miR-6715b-3p, hsa-miR-4654, hsa-miR-760, hsa-miR-548au-3p, hsa-miR-6730-5p, hsa-miR-5004-5p, hsa-miR-30e-5p, hsa-miR-6134, hsa-miR-6791-5p, hsa-miR-6811-3p, hsa-miR-1193, hsa-miR-580-3p, hsa-miR-4692, hsa-miR-4634, hsa-miR-372-5p,
hsa-miR-4280, hsa-miR-4763-3p, hsa-miR-655-5p, hsa-miR-6785-5p, hsa-miR-3919, hsa-miR-4751, hsa-miR-3176, hsa-miR-30c-5p, hsa-miR-10b-5p, hsa-miR-6724-5p, hsa-miR-302d-3p, hsa-miR-6792-3p, hsa-miR-3199, hsa-miR-548z, hsa-miR-3605-5p, hsa-miR-6791-3p, hsa-miR-4768-3p, hsa-miR-4524b-3p, hsa-miR-4286, hsa-miR-6510-5p, hsa-miR-577, hsa-miR-3913-3p, hsa-miR-4513, hsa-miR-520h, hsa-miR-141-5p,
hsa-miR-4526, hsa-miR-3180-3p, hsa-miR-4697-5p, hsa-miR-4524a-3p, hsa-miR-513c-3p, hsa-miR-584-5p, hsa-miR-6891-5p, hsa-miR-6835-3p, hsa-miR-142-3p, hsa-miR-548f-3p, hsa-miR-6809-5p, hsa-miR-548ak, hsa-miR-4722-3p, hsa-miR-6780a-5p, hsa-miR-6086, hsa-miR-1914-5p, hsa-miR-1205, hsa-miR-190a-3p, hsa-miR-324-3p, hsa-miR-513a-3p, hsa-miR-4769-5p, hsa-miR-548s, hsa-miR-522-3p, hsa-miR-377-5p, hsa-miR-4279,
hsa-miR-4689, hsa-miR-8077, hsa-miR-484, hsa-miR-548ad-5p, hsa-miR-4722-5p, hsa-miR-3140-5p, hsa-miR-432-3p, hsa-miR-5708, hsa-miR-4747-5p, hsa-miR-6769a-5p, hsa-miR-302a-3p, hsa-miR-26b-3p, hsa-miR-548bb-3p, hsa-miR-18a-3p, hsa-miR-106b-5p, hsa-miR-3674, hsa-miR-128-3p, hsa-miR-616-5p, hsa-miR-3121-3p, hsa-miR-222-3p, hsa-miR-548az-3p, hsa-miR-548av-5p, hsa-miR-3671, hsa-miR-423-3p, hsa-miR-8054,
hsa-miR-142-5p, hsa-miR-548ae-3p, hsa-miR-6165, hsa-miR-643, hsa-miR-30a-5p, hsa-miR-509-3p, hsa-miR-512-3p, hsa-miR-371a-5p, hsa-miR-548w, hsa-miR-3922-3p, hsa-miR-607, hsa-miR-6769b-5p, hsa-miR-153-3p, hsa-miR-548h-3p, hsa-miR-6083, hsa-miR-3682-5p, hsa-miR-27a-3p, hsa-miR-3192-5p, hsa-miR-3144-5p, hsa-miR-6804-5p, hsa-miR-200c-5p, hsa-miR-6783-3p, hsa-miR-514a-5p, hsa-miR-92a-3p, hsa-miR-4482-3p,
hsa-miR-6747-3p, hsa-miR-6512-3p, hsa-miR-6749-3p, hsa-miR-1324, hsa-miR-3665, hsa-miR-520a-3p, hsa-miR-1183, hsa-miR-888-3p, hsa-miR-153-5p, hsa-miR-548i, hsa-miR-581, hsa-miR-7854-3p, hsa-miR-548ap-3p, hsa-miR-3158-5p, hsa-miR-489-3p, hsa-miR-24-3p, hsa-miR-6727-3p, hsa-miR-26a-5p, hsa-miR-4645-5p, hsa-miR-149-5p, hsa-miR-4292, hsa-miR-5692a, hsa-miR-4475, hsa-miR-4424, hsa-miR-520g-3p,
hsa-miR-1278, hsa-miR-6500-5p, hsa-miR-6849-3p, hsa-miR-7705, hsa-miR-4307, hsa-miR-30b-3p, hsa-miR-526b-3p, hsa-miR-186-5p, hsa-miR-3926, hsa-miR-615-3p, hsa-miR-5681a, hsa-miR-592, hsa-miR-576-3p, hsa-miR-548aq-3p, hsa-miR-219a-2-3p, hsa-miR-4291, hsa-miR-548aj-3p, hsa-miR-7106-5p, hsa-miR-4796-3p, hsa-miR-377-3p, hsa-miR-411-5p, hsa-miR-6840-3p, hsa-miR-1200, hsa-miR-3927-3p, hsa-miR-365a-5p,
hsa-miR-6081, hsa-miR-4736, hsa-miR-339-5p, hsa-miR-3178, hsa-miR-5590-3p, hsa-miR-302e, hsa-miR-2276-3p, hsa-miR-4635, hsa-miR-3181, hsa-miR-519a-3p, hsa-miR-6730-3p, hsa-miR-4314, hsa-miR-138-1-3p, hsa-miR-4324, hsa-miR-330-5p, hsa-miR-5088-3p, hsa-miR-939-3p, hsa-miR-6779-5p, hsa-miR-1184, hsa-miR-6852-5p, hsa-miR-320b, hsa-miR-597-5p, hsa-miR-548ar-3p, hsa-miR-3118, hsa-miR-877-3p,
hsa-miR-4709-3p, hsa-miR-3135b, hsa-miR-520b-3p, hsa-miR-519d-3p, hsa-miR-302c-3p, hsa-miR-6733-3p, hsa-miR-548e-3p, hsa-miR-3120-5p, hsa-miR-34a-5p, hsa-miR-8485, hsa-miR-1827, hsa-miR-204-5p, hsa-miR-548ap-5p, hsa-miR-135a-3p, hsa-miR-6799-5p, hsa-miR-382-5p, hsa-miR-8072, hsa-miR-5682, hsa-miR-4451, hsa-miR-216b-5p, hsa-miR-431-5p, hsa-miR-367-3p, hsa-miR-493-3p, hsa-miR-4672, hsa-miR-548a-3p,
hsa-miR-7157-5p, hsa-miR-16-5p, hsa-miR-92b-3p, hsa-miR-4435, hsa-miR-3160-3p, hsa-miR-548am-5p, hsa-miR-514b-3p, hsa-miR-4308, hsa-miR-8052, hsa-miR-7703, hsa-miR-3714, hsa-miR-3960, hsa-miR-548aa, hsa-miR-3166, hsa-miR-4439, hsa-miR-4766-5p, hsa-miR-6499-3p, hsa-miR-6836-5p, hsa-miR-548ae-5p, hsa-miR-623, hsa-miR-544b, hsa-miR-3691-5p, hsa-miR-2110, hsa-miR-25-3p, hsa-miR-519c-3p,
hsa-miR-449a, hsa-miR-1976, hsa-miR-548k, hsa-miR-548ay-3p, hsa-miR-4711-3p, hsa-miR-138-5p, hsa-miR-224-3p, hsa-miR-326, hsa-miR-195-5p, hsa-miR-95-5p, hsa-miR-548ah-3p, hsa-miR-1253, hsa-miR-4288, hsa-miR-6736-3p, hsa-miR-5006-3p, hsa-miR-3123, hsa-miR-3915, hsa-miR-18a-5p, hsa-miR-665, hsa-miR-4710, hsa-miR-8063, hsa-miR-19a-3p, hsa-miR-548h-5p, hsa-miR-5680, hsa-miR-6740-3p,
hsa-miR-371b-5p, hsa-miR-619-5p, hsa-miR-15a-5p, hsa-miR-548b-5p, hsa-miR-1343-3p, hsa-miR-548at-3p, hsa-miR-342-3p, hsa-miR-6816-5p, hsa-miR-3685, hsa-miR-6768-5p, hsa-miR-6883-5p, hsa-miR-520e-3p, hsa-miR-3646, hsa-miR-4732-5p, hsa-miR-668-3p, hsa-miR-660-3p, hsa-miR-183-3p, hsa-miR-513a-5p, hsa-miR-4463, hsa-miR-29c-3p, hsa-miR-29a-3p, hsa-miR-363-3p, hsa-miR-221-3p, hsa-miR-5011-5p, hsa-miR-550a-3p,
hsa-miR-548ab, hsa-miR-384, hsa-miR-6810-5p, hsa-miR-411-3p, hsa-miR-6506-5p, hsa-miR-380-3p, hsa-miR-3609, hsa-miR-2467-3p, hsa-miR-33a-3p, hsa-miR-548v, hsa-miR-548c-5p, hsa-miR-20b-5p, hsa-miR-8073, hsa-miR-6846-5p, hsa-miR-548as-5p, hsa-miR-3185, hsa-miR-3663-3p, hsa-miR-4633-3p, hsa-miR-1233-5p, hsa-miR-1287-5p, hsa-miR-6829-3p, hsa-miR-6851-5p, hsa-miR-548d-3p, hsa-miR-4740-3p, hsa-miR-3196,
hsa-miR-646, hsa-miR-194-5p, hsa-miR-3660, hsa-miR-548l, hsa-miR-1292-3p, hsa-miR-1224-5p, hsa-miR-6875-3p, hsa-miR-3136-5p, hsa-miR-3689c, hsa-miR-197-5p, hsa-miR-548ay-5p, hsa-miR-1258, hsa-miR-3190-5p, hsa-miR-93-3p, hsa-miR-548y, hsa-miR-5187-3p, hsa-miR-4495, hsa-miR-2277-3p, hsa-miR-650, hsa-miR-449b-5p, hsa-miR-17-5p, hsa-miR-3180, hsa-miR-6848-5p, hsa-miR-3689a-3p, hsa-miR-499a-3p,
hsa-miR-6758-3p, hsa-miR-20a-5p, hsa-miR-3132, hsa-miR-4452, hsa-miR-324-5p, hsa-miR-548ah-5p, hsa-miR-4698, hsa-miR-6131, hsa-miR-4652-5p, hsa-miR-548a-5p, hsa-miR-335-5p, hsa-miR-499b-3p, hsa-miR-17-3p, hsa-miR-5581-3p, hsa-miR-4682, hsa-miR-4725-3p, hsa-miR-34c-5p, hsa-miR-187-5p, hsa-miR-4638-5p, hsa-miR-491-5p, hsa-miR-4673, hsa-miR-4691-5p, hsa-miR-1910-3p, hsa-miR-374b-3p, hsa-miR-8085,
hsa-miR-4421, hsa-miR-659-3p, hsa-miR-134-5p, hsa-miR-4467, hsa-miR-488-3p, hsa-miR-514b-5p, hsa-miR-7109-3p, hsa-miR-4648, hsa-miR-6780b-5p, hsa-miR-5196-5p, hsa-miR-4490, hsa-miR-3173-3p, hsa-miR-20a-3p, hsa-miR-4694-3p, hsa-miR-32-5p, hsa-miR-379-3p, hsa-miR-4696, hsa-miR-548o-5p
